# Mycobacterium Xenopi

Organism: Homo sapiens
Source: Enrichr library Rare Diseases AutoRIF Gene Lists
Set type: genes associated with a disease
Resource: https://amp.pharm.mssm.edu/geneshot/

Genes (39):
- ABR (ABR activator of RhoGEF and GTPase)
- ARC (activity regulated cytoskeleton associated protein)
- BAD (BCL2 associated agonist of cell death)
- C2 (complement C2)
- CAD (carbamoyl-phosphate synthetase 2, aspartate transcarbamylase, and dihydroorotase)
- CD4 (CD4 molecule)
- DENND2B (DENN domain containing 2B)
- DST (dystonin)
- DUT (deoxyuridine triphosphatase)
- EGF (epidermal growth factor)
- FAS (Fas cell surface death receptor)
- FEV (FEV transcription factor, ETS family member)
- GLS (glutaminase)
- GPI (glucose-6-phosphate isomerase)
- GSN (gelsolin)
- IL6 (interleukin 6)
- KIT (KIT proto-oncogene, receptor tyrosine kinase)
- KY (kyphoscoliosis peptidase)
- LIPA (lipase A, lysosomal acid type)
- MAL (mal, T cell differentiation protein (MAL blood group))
- MARCO (macrophage receptor with collagenous structure)
- MPG (N-methylpurine DNA glycosylase)
- MPI (mannose phosphate isomerase)
- MSC (musculin)
- MSN (moesin)
- MYC (MYC proto-oncogene, bHLH transcription factor)
- NTM (neurotrimin)
- PALM (paralemmin)
- POLE (DNA polymerase epsilon, catalytic subunit)
- PREP (prolyl endopeptidase)
- PSME1 (proteasome activator subunit 1)
- RIOX2 (ribosomal oxygenase 2)
- SACS (sacsin molecular chaperone)
- STS (steroid sulfatase)
- TANK (TRAF family member associated NFKB activator)
- TNF (tumor necrosis factor)
- TOP2A (DNA topoisomerase II alpha)
- TPM3 (tropomyosin 3)
- UST (uronyl 2-sulfotransferase)
